Organism: Homo sapiens
Source: DGIdb

Targets (7):
- AR (androgen receptor): DTC
- CYP2D6 (cytochrome P450 family 2 subfamily D member 6 (gene/pseudogene)): DTC
- CYP3A4 (cytochrome P450 family 3 subfamily A member 4): DTC
- EHMT2 (euchromatic histone lysine methyltransferase 2): DTC
- IDH1 (isocitrate dehydrogenase (NADP(+)) 1): DTC
- KCNH2 (potassium voltage-gated channel subfamily H member 2): DTC
- SLC6A2 (solute carrier family 6 member 2): inhibitor; ChEMBL

Compound: MAPROTILINE HYDROCHLORIDE
